Organism: Rattus norvegicus
Source: Alliance of Genome Resources disease annotations
Further genes annotated only to more specific terms: 359
Evidence codes: IEA electronic annotation

Associated genes (6):
- Jak2 (Janus kinase 2): implicated via orthology, IEA based on JAK2 (Hsa)
- Ggcx (gamma-glutamyl carboxylase): implicated via orthology, IEA based on GGCX (Hsa)
- Apold1 (apolipoprotein L domain containing 1): implicated via orthology, IEA based on APOLD1 (Hsa)
- Plat (plasminogen activator, tissue type): marker via orthology, IEA based on PLAT (Hsa)
- F7 (coagulation factor VII): implicated via orthology, IEA based on F7 (Hsa)
- Klkb1 (kallikrein B1): implicated via orthology, IEA based on KLKB1 (Hsa)

Disease: blood coagulation disease
A hematopoietic system disease that is characterized by abnormal blood clotting or bleeding.
Identifier: DOID:1247
Synonyms: abnormality of coagulation; blood coagulation disorder; blood coagulation disorders; postpartum coagulation defect; postpartum coagulation defect with delivery
Parent terms: is a hematopoietic system disease
Child terms with annotated genes: hemophilia (25); disseminated intravascular coagulation (16); hemorrhagic disease (354); thrombophilia (35); purpura (46); Inherited Blood Coagulation Disease (83); Coagulation Protein Disorders (37)
